glutathione catabolic process
Arabidopsis thaliana, Gene Ontology annotations

The chemical reactions and pathways resulting in the breakdown of glutathione, the tripeptide glutamylcysteinylglycine, which acts as a coenzyme for some enzymes and as an antioxidant in the protection of sulfhydryl groups in enzymes and other proteins.

Identifier: GO:0006751
Synonyms: glutathione breakdown; glutathione catabolism; glutathione degradation
Parent terms: is a glutathione metabolic process; is a modified amino acid catabolic process; is a sulfur compound catabolic process
Aspect: biological process
Evidence codes: IBA biological aspect of ancestor; IDA direct assay; IEA electronic annotation; IMP mutant phenotype

Genes annotated directly (9):
- AT5G26220 (ChaC-like family protein): acts upstream of or within, IMP PMID:25716890 | involved in, IDA PMID:24214398; IEA; IBA
- AT4G17830 (Peptidase M20/M25/M40 family protein): involved in, IDA PMID:38441834
- GGT3 (gamma-glutamyl transpeptidase 3): involved in, IEA
- AT4G31290 (ChaC-like family protein): involved in, IDA PMID:25716890; IEA; IBA
- GGT4 (gamma-glutamyl transpeptidase 4): acts upstream of or within, IDA PMID:17316176 | involved in, IEA; IBA
- OXP1 (oxoprolinase 1): acts upstream of or within, IMP PMID:18768907 | involved in, IBA
- AT1G44790 (ChaC-like family protein): involved in, IDA PMID:25716890; IEA; IBA
- GGT2 (gamma-glutamyl transpeptidase 2): acts upstream of or within, IDA PMID:17316175; IMP PMID:20959624 | involved in, IEA; IBA
- GGT1: acts upstream of or within, IDA PMID:17316175 | involved in, IEA; IBA
